branching involved in prostate gland morphogenesis
Mus musculus, Gene Ontology annotations

The process in which the branching structure of the prostate gland is generated and organized. A branch is a division or offshoot from a main stem.

Identifier: GO:0060442
Synonyms: prostate gland branching morphogenesis
Parent terms: is a prostate gland epithelium morphogenesis; is a morphogenesis of a branching epithelium
Child terms with annotated genes: prostate epithelial cord elongation (3); prostate epithelial cord arborization involved in prostate glandular acinus morphogenesis (7)
Aspect: biological process
Evidence codes: IDA direct assay; IMP mutant phenotype

Genes annotated directly (7):
- Bmp4 (bone morphogenetic protein 4): acts upstream of or within, IMP PMID:11401393
- Cd44 (CD44 antigen): acts upstream of or within, IMP PMID:9374396
- Fem1b (fem 1 homolog b): acts upstream of or within, IMP PMID:18816836
- Fgfr2 (fibroblast growth factor receptor 2): acts upstream of or within, IMP PMID:12666202; IMP (occurs in prostate epithelium) PMID:17202188; IMP PMID:17215304
- Hoxa13 (homeobox A13): acts upstream of or within, IMP PMID:10210434
- Nkx3-1 (NK3 homeobox 1): acts upstream of or within, IMP PMID:10215624; IMP PMID:10906459; IMP PMID:11002344
- Shh (sonic hedgehog signaling molecule): acts upstream of or within, IDA PMID:10208740

Further genes annotated to more specific terms (6):
- Hoxd13 (homeobox D13)
- Sfrp1 (secreted frizzled-related protein 1)
- Hoxb13 (homeobox B13)
- Esr1 (estrogen receptor 1 (alpha))
- Frs2 (fibroblast growth factor receptor substrate 2)
- Igf1 (insulin-like growth factor 1)
